# 2-(PHENOXYMETHYL)BENZOTHIAZOLE

Organism: Homo sapiens
Source: DGIdb

Targets (4):
- NPC1 (NPC intracellular cholesterol transporter 1): DTC
- RAB9A (RAB9A, member RAS oncogene family): DTC
- SMN1 (survival of motor neuron 1, telomeric): DTC
- SMN2 (survival of motor neuron 2, centromeric): DTC
